GO0004522 pancreatic ribonuclease activity
Homo sapiens, miEAA, miRWalk GO mature

microRNAs (6):
- hsa-miR-409-3p
- hsa-miR-26b-5p
- hsa-let-7b-5p
- hsa-miR-335-5p
- hsa-miR-215-5p
- hsa-miR-192-5p
